Disease: Asthma-chronic obstructive pulmonary disease overlap syndrome
Species: Homo sapiens
Database: DisGeNET, all sources
UMLS: C4038730
Class: Disease or Syndrome

Score 0.1 to 0.3 (1):
COPD

Score below 0.1, mostly text-mined (10):
IL4 IL5 IL6 CXCL8 IL10 TNF VIP BBC3 ADAM33 MIR145
